Compound: PD227098
Species: Homo sapiens
Database: Probes & Drugs

Targets (18):
- FBXO3 (F-box protein 3): biochemical pActivity 5.35
- KDM4E (lysine demethylase 4E): biochemical pActivity 5.45
- ALDH1A1 (aldehyde dehydrogenase 1 family member A1): biochemical pActivity 5.95
- TGR: biochemical pActivity 5.2
- HSD17B10 (hydroxysteroid 17-beta dehydrogenase 10): biochemical pActivity 5.35
- FTL (ferritin light chain): biochemical pActivity 4.85
- RORC (RAR related orphan receptor C): biochemical pActivity 5.05
- GAA (alpha glucosidase): biochemical pActivity 4.25
- FFP: biochemical pActivity 6.05
- HPGD (15-hydroxyprostaglandin dehydrogenase): biochemical pActivity 5.1
- SMN1 (survival of motor neuron 1, telomeric): biochemical pActivity 5.35
- MAPT (microtubule associated protein tau): biochemical pActivity 4.5
- PTPN11 (protein tyrosine phosphatase non-receptor type 11): biochemical pActivity 5.0
- HTT (huntingtin): biochemical pActivity 5.0
- MEN1 (menin 1): biochemical pActivity 4.4
- ALOX12 (arachidonate 12-lipoxygenase, 12S type): biochemical pActivity 4.9
- KMT2A (lysine methyltransferase 2A): biochemical pActivity 4.4
- ALOX15 (arachidonate 15-lipoxygenase): biochemical pActivity 5.5
